Organism: Canis lupus familiaris
Source: Gene Ontology annotations
Aspect: cellular component
Evidence codes: IBA biological aspect of ancestor; IEA electronic annotation

Genes annotated directly (5):
- CBLN1 (cerebellin 1 precursor): part of, IEA
- GRID1 (glutamate ionotropic receptor delta type subunit 1): part of, IEA
- LGI1 (leucine rich glioma inactivated 1): part of, IEA
- NRXN2 (neurexin 2): part of, IBA
- NRXN3 (neurexin 3): part of, IBA

GO term: trans-synaptic protein complex
A protein complex that spans the synaptic cleft and has parts in both the pre- and post-synaptic membranes.
Identifier: GO:0098820
Parent terms: is a protein-containing complex
